# long QT syndrome 10

Organism: Homo sapiens
Source: GenCC gene-disease validity submissions

Genes (1):
- SCN4B (sodium voltage-gated channel beta subunit 4): limited (unknown, Labcorp Genetics (formerly Invitae)) PMID:23604097 PMID:28837624; limited (autosomal dominant, Labcorp Genetics (formerly Invitae)) PMID:17592081 PMID:19862833; limited (unknown, Laboratory for Molecular Medicine)

Identifier: MONDO:0012737
